Organism: Mus musculus
Source: miEAA, miRPathDB GO Biological process mature

microRNAs (1):
- mmu-miR-33-5p

microRNA set: mRNA cleavage involved in mRNA processing
